Disease: malignant mesothelioma
Species: Homo sapiens
Database: Alliance of Genome Resources disease annotations
Description: A cell type cancer that has material basis in mesothelial tissue that develops from the thin layer of tissue that covers many of the internal organs. Exposure to airborne asbestos particles increases one's risk of developing malignant mesothelioma.
Identifier: DOID:1790
Synonyms: advanced malignant mesothelioma; asbestos-related malignant mesothelioma; diffuse malignant mesothelioma; malignant tumor of mesothelium; MESOM; somatic mesothelioma
Parent terms: is a squamous cell carcinoma; is a Mesothelioma; is a Lung Neoplasms
Child terms with annotated genes: peritoneal mesothelioma (1); sarcomatoid mesothelioma (1); malignant pleural mesothelioma (18)
Evidence codes: IAGP association of genotype and phenotype; IEA electronic annotation; IEP expression pattern; IMP mutant phenotype

Associated genes (10):
- ACVR1B (activin A receptor type 1B): implicated, IMP PMID:30061637
- ADA (adenosine deaminase): marker, IEP PMID:17952507
- BCL10 (BCL10 immune signaling adaptor): implicated, IAGP
- GSTM1 (glutathione S-transferase mu 1): implicated, IAGP PMID:7606714
- HTRA1 (HtrA serine peptidase 1): marker, IEP PMID:18681782
- MCAM (melanoma cell adhesion molecule): marker via orthology, IEA based on Mcam (Rno)
- NAT2 (N-acetyltransferase 2): implicated, IAGP PMID:15993904
- SETD2 (SET domain containing 2, histone lysine methyltransferase): implicated, IAGP PMID:27834213
- WT1 (WT1 transcription factor): implicated, IAGP
- XRCC1 (X-ray repair cross complementing 1): implicated, IAGP PMID:22982660

Further genes annotated to more specific terms (19):
IL7R SLC7A5 NCOA2 FMR1 MIR193A MIR200B FXR1 EMX2 FXR2 KDM6A SMO CHRNA7 CDKN2A TRAF7 BAP1 NF2 EZH2 MIR192 MLH1
